GO term: response to growth factor
Species: Rattus norvegicus
Database: Gene Ontology annotations
Description: Any process that results in a change in state or activity of a cell or an organism (in terms of movement, secretion, enzyme production, gene expression, etc.) as a result of a growth factor stimulus.
Identifier: GO:0070848
Synonyms: response to growth factor stimulus
Parent terms: is a response to endogenous stimulus
Child terms with annotated genes: response to hepatocyte growth factor (23); response to platelet-derived growth factor (56); response to epidermal growth factor (69); cellular response to growth factor stimulus (642); response to transforming growth factor beta (208); response to BMP (111); response to fibroblast growth factor (102); response to nerve growth factor (102); response to glial cell derived neurotrophic factor (5)
Aspect: biological process
Further genes annotated only to more specific terms: 663
Evidence codes: IEA electronic annotation; IEP expression pattern; ISO sequence orthology

Genes annotated directly (17):
- Anxa3 (annexin A3): involved in, IEP PMID:16819165
- Cdc34 (cell division cycle 34, ubiquitin conjugating enzyme): involved in, IEP PMID:15037588
- Dusp6 (dual specificity phosphatase 6): involved in, IEP PMID:9559664
- Epha2 (Eph receptor A2): involved in, IEA; ISO
- Ext1 (exostosin glycosyltransferase 1): acts upstream of or within, ISO
- Fas (Fas cell surface death receptor): involved in, IEP PMID:18692025
- Faslg (Fas ligand): involved in, IEP PMID:18692025
- Lum (lumican): involved in, IEP PMID:18482974
- Meis2 (Meis homeobox 2): involved in, IEP PMID:12823474
- Oprm1 (opioid receptor, mu 1): involved in, IEP PMID:17142830
- P2ry1 (purinergic receptor P2Y1): involved in, IEP PMID:14714568
- P2ry2 (purinergic receptor P2Y2): involved in, IEP PMID:14714568
- Pik3r1 (phosphoinositide-3-kinase regulatory subunit 1): involved in, IEP PMID:18421086
- Sftpb (surfactant protein B): involved in, IEP PMID:17267143
- Sftpc (surfactant protein C): involved in, IEP PMID:11076805
- Sftpd (surfactant protein D): involved in, IEP PMID:11076805
- Th (tyrosine hydroxylase): involved in, IEP PMID:21236244

Genes annotated directly: involved in, IEA (4):
Csf1r, Itgb6, Itgb8, Kit

Genes annotated directly: involved in, ISO (5):
Tbc1d7, Sox2, Skil, Akt1, Gata6
